Organism: Drosophila melanogaster
Source: Alliance of Genome Resources curated wild-type expression

Genes expressed here (1):
- ort (ora transientless): (adult stage, in situ reporter) PMID:18957224; (adult stage, in situ reporter) PMID:24507194

Structure: lobula layer 5
Layer of the lobula that is fifth-most from the second optic-chiasm. It extends from the terminal arborizations of translobula plate neuron Tlp1 at the border of the fourth layer, to the extensive arborizations of lobula tangential neuron LT7, which defines layer 6.
Identifier: FBbt:00040016
Parent terms: is a lobula layer
